positive regulation of macromolecule metabolic process (GO:0010604)
Caenorhabditis elegans, WormEnrichr library GO Biological Process 2018

Set type: genes annotated to a Gene Ontology biological process

Genes (64):
- atfs-1 (Stress activated transcription factor atfs-1)
- atx-2 (Ataxin-2 homolog;Sm domain-containing protein)
- cel-1 (mRNA guanylyltransferase)
- clk-1 (NADPH-dependent 3-demethoxyubiquinone 3-hydroxylase, mitochondrial)
- cog-1 (Homeobox domain-containing protein)
- cyd-1 (G1/S-specific cyclin-D)
- daf-11 (Receptor-type guanylate cyclase daf-11;guanylate cyclase)
- daf-16 (Forkhead box protein O)
- daf-2 (Insulin-like receptor subunit beta;Protein kinase domain-containing protein;receptor protein-tyrosine kinase)
- daf-7 (Dauer larva development regulatory growth factor daf-7)
- dkf-1 (Serine/threonine-protein kinase dkf-1)
- dmd-3 (Doublesex- and mab-3-related transcription factor dmd-3)
- eat-2 (Neuronal acetylcholine receptor subunit eat-2)
- ehn-3 (Zinc finger protein ehn-3)
- eif-2A (Eukaryotic translation initiation factor 2A)
- fbf-1 (Fem-3 mRNA-binding factor 1)
- fem-3 (Sex-determination protein fem-3)
- fos-1 (Transcription factor fos-1)
- gcn-2 (Eukaryotic translation initiation factor 2-alpha kinase gcn-2)
- gpa-2 (Guanine nucleotide-binding protein alpha-2 subunit)
- gpa-3 (Guanine nucleotide-binding protein alpha-3 subunit)
- gsp-1 (Serine/threonine-protein phosphatase PP1-alpha)
- hel-1 (Spliceosome RNA helicase DDX39B homolog)
- hizr-1 (High zinc activated nuclear receptor protein)
- hlh-30 (Helix-loop-helix protein 30)
- isp-1 (Cytochrome b-c1 complex subunit Rieske, mitochondrial)
- jun-1 (BZIP domain-containing protein;Transcription factor jun-1)
- kgb-1 (GLH-binding kinase 1)
- let-363 (Target of rapamycin homolog)
- lim-6 (LIM/homeobox protein lim-6)
- lin-15A (Protein lin-15A)
- lin-41 (Protein lin-41)
- lin-44 (Abnormal cell lineage protein 44)
- lin-56 (Protein lin-56)
- mab-3 (Protein male abnormal 3)
- mex-3 (Growth-regulating factor;K Homology domain-containing protein)
- mpk-1 (Mitogen-activated protein kinase mpk-1)
- nsy-1 (Mitogen-activated protein kinase kinase kinase nsy-1;mitogen-activated protein kinase kinase kinase)
- odr-1 (guanylate cyclase)
- pde-1 (Phosphodiesterase;putative 3',5'-cyclic phosphodiesterase pde-1)
- pde-2 (putative 3',5'-cyclic phosphodiesterase pde-2)
- pde-3 (Phosphodiesterase;putative 3',5'-cyclic phosphodiesterase pde-3)
- pde-5 (putative 3',5'-cyclic phosphodiesterase pde-5)
- prmt-1 (Protein arginine N-methyltransferase 1)
- rars-1 (putative arginine--tRNA ligase, cytoplasmic)
- rsks-1 (Ribosomal protein S6 kinase beta)
- skn-1 (BZIP domain-containing protein;Protein skinhead-1)
- spg-7 (AFG3-like protein spg-7)
- stau-1 (DRBM domain-containing protein)
- tax-2 (Cyclic nucleotide-binding domain-containing protein)
- tax-4 (Cyclic nucleotide-gated channel)
- tdp-1 (Tar DNA-binding protein homolog 1)
- tir-1 (ADP-ribosyl cyclase/cyclic ADP-ribose hydrolase;NAD(+) hydrolase tir-1;Sterile alpha and TIR motif-containing protein 1)
- tlp-1 (Zinc finger protein tlp-1)
- tmem-135 (Transmembrane protein 135 homolog)
- ubl-5 (Ubiquitin-like protein 5)
- unc-43 (Calcium/calmodulin-dependent protein kinase II association-domain domain-containing protein;Calcium/calmodulin-dependent protein kinase type II)
- unc-89 (Muscle M-line assembly protein unc-89)
- usp-46 (Ubiquitin carboxyl-terminal hydrolase 46)
- wdr-20 (WD repeat-containing protein 20 homolog;WD_REPEATS_REGION domain-containing protein)
- wdr-48 (WD repeat-containing protein 48 homolog)
- Y57G11C.22 (PRKCA-binding protein)
- zip-2 (Transcription factor zip-2)
- zmp-2 (Matrix metalloproteinase-B)
